clathrin adaptor complex
Canis lupus familiaris, Gene Ontology annotations

A membrane coat adaptor complex that links clathrin to a membrane.

Identifier: GO:0030131
Parent terms: is a AP-type membrane coat adaptor complex; part of clathrin coat
Child terms with annotated genes: AP-1 adaptor complex (9); AP-2 adaptor complex (7)
Aspect: cellular component
Evidence codes: IEA electronic annotation

Genes annotated directly: part of, IEA (19):
AP2B1 AP2A1 ARCN1 AP2M1 AP1M2 AP4B1 AP4M1 STON2 AP5M1 AP3M2 STON1 AP2A2 FCHO1 AP3M1 FCHO2 AP1B1 AP1M1 SGIP1 AP3B1

Further genes annotated to more specific terms (9):
AP1G2, SLC18A3, AFTPH, TBC1D5, CLBA1, LOC119868747, AP1S1, AP1S2, PHLPP2
